Organism: Homo sapiens
Source: Gene Ontology annotations
Aspect: biological process
Evidence codes: IBA biological aspect of ancestor; IEA electronic annotation; ISS sequence or structural similarity

Genes annotated directly (2):
- PSMA8 (proteasome 20S subunit alpha 8): involved in, IEA
- WEE2: involved in, ISS; IBA; IEA

Further genes annotated to more specific terms (1):
- ZWINT (ZW10 interacting kinetochore protein)

GO term: regulation of meiosis I
Any process that modulates the rate, frequency, or extent of meiosis I, a cell cycle process comprising the steps by which a cell progresses through the first phase of meiosis, in which cells divide and homologous chromosomes are paired and segregated from each other, producing two daughter cells.
Identifier: GO:0060631
Parent terms: is a regulation of meiotic nuclear division
Regulates: regulates meiosis I
Child terms with annotated genes: regulation of meiosis I spindle assembly checkpoint (1)
